# organelle disassembly (GO:1903008)

Organism: Caenorhabditis elegans
Source: WormEnrichr library GO Biological Process AutoRIF
Set type: genes linked to the term through PubMed papers that mention both

Genes (22):
- fan-1 (Fanconi-associated nuclease;Fanconi-associated nuclease 1 homolog)
- sir-2.4 (NAD-dependent protein deacetylase sir-2.4)
- rab-5 (small monomeric GTPase)
- unc-84 (Nuclear migration and anchoring protein unc-84)
- swsn-2.2 (SWI/SNF chromatin-remodeling accessory subunit 2)
- ham-3 (SWI/SNF chromatin-remodeling accessory subunit 1)
- cps-6 (Endonuclease G, mitochondrial)
- ooc-5 (Torsin-like protein)
- zyg-12 (Zygote defective protein 12)
- sun-1 (Sun domain-containing protein 1)
- sao-1 (GYF domain-containing protein;Suppressor of aph-1)
- rad-51 (DNA repair protein RAD51 homolog)
- ced-9 (Apoptosis regulator ced-9)
- hsf-1 (Heat shock transcription factor hsf-1)
- ooc-3 (Chloride channel CLIC-like protein 1)
- mel-28 (Protein mel-28)
- mbk-2 (Dual specificity tyrosine-phosphorylation-regulated kinase mbk-2)
- mes-1 (Protein mes-1)
- pptr-1 (Serine/threonine-protein phosphatase 2A regulatory subunit pptr-1)
- atx-2 (Ataxin-2 homolog;Sm domain-containing protein)
- ced-3 (Cell death protein 3 subunit p17)
- gsnl-1 (Gelsolin-like protein 1)
